Organism: Danio rerio
Source: Alliance of Genome Resources curated wild-type expression
Aspect: zebrafish anatomy
Further genes annotated only to more specific terms: 417

Genes expressed here (291):
- crabp1b: (Pharyngula:Prim-25, RNA in situ) PMID:16008556
- si:ch211-156b7.4: (Hatching:Long-pec, RNA in situ) PMID:28455512
- bcl2a: (Larval:Protruding-mouth, RT-PCR) PMID:30482793
- sphk2: (Adult, RT-PCR) PMID:23229546
- mespbb: (Segmentation:26+ somites, RNA in situ) PMID:22562204
- tal1: (Larval:Protruding-mouth, RNA in situ) PMID:17157041
- cdkn1a: (Larval:Protruding-mouth, RT-PCR) PMID:30482793
- sgk1: (Larval:Protruding-mouth, RNA in situ) PMID:20181659
- lmna (lamin A): (Pharyngula:Prim-5, RNA in situ) PMID:21479207
- vegfd: (Pharyngula:Prim-5, RNA in situ) PMID:19287381; (Pharyngula:Prim-25, RNA in situ) PMID:19287381
- def6a: (Pharyngula:Prim-5, RNA in situ) PMID:22039507
- mbtps1 (membrane-bound transcription factor peptidase, site 1): (Adult, RT-PCR) PMID:24178295
- opn4b: (Larval:Day 4, RNA in situ) PMID:21966429
- tpp1: (Adult, RT-PCR) PMID:28437249
- itln2: (Adult, RT-PCR) PMID:27329687
- htt: (Pharyngula:Prim-25, RNA in situ) PMID:17567778; (Segmentation:26+ somites, RNA in situ) PMID:17567778
- stk25b (serine/threonine kinase 25b): (Pharyngula:Prim-5, RNA in situ) PMID:22182521
- pcm1 (pericentriolar material 1): (Pharyngula:Prim-25, RT-PCR) PMID:33476374; (Hatching:Long-pec, RT-PCR) PMID:33476374
- bbc3: (Larval:Protruding-mouth, RT-PCR) PMID:30482793
- masp1: (Pharyngula:Prim-5, RNA in situ) PMID:28258200
- hspe1: (Larval:Day 4, RNA in situ) PMID:29872546
- terf2: (Adult, RT-PCR) PMID:28437249
- c1qc: (Adult, RT-PCR) PMID:29167450
- col4a1: (Larval:Protruding-mouth, RNA in situ) PMID:40846110
- sars1: (Pharyngula:Prim-5, RNA in situ) PMID:34872004
- acvr2aa: (Larval:Day 4, RNA in situ) PMID:15977175
- mpx: (Larval:Day 6, RNA in situ) PMID:17553562; (Larval:Day 5, RNA in situ) PMID:18248170; 6 more
- bcas2: (Larval:Protruding-mouth, RT-PCR) PMID:30482793
- jun (Jun proto-oncogene, AP-1 transcription factor subunit): (Hatching:Long-pec, RNA in situ) PMID:20144602
- tinf2: (Adult, RT-PCR) PMID:28437249
- wdr81: (Adult, RT-PCR) PMID:27390838
- aimp1a: (Pharyngula:Prim-5, RNA in situ) PMID:34872004
- hbbe1.1: (Larval:Day 4, RNA in situ) PMID:22132109
- furinb: (Adult, RT-PCR) PMID:24178295
- acvr2ba: (Larval:Day 4, RNA in situ) PMID:15977175
- pot1: (Adult, RT-PCR) PMID:28437249
- hspa13: (Larval:Day 4, RNA in situ) PMID:29872546
- fmnl3 (formin like 3): (Pharyngula:Prim-5, RNA in situ) PMID:23072729
- cry3a: (Pharyngula:Prim-5, RNA in situ) PMID:32848183
- agtr2: (Pharyngula:Prim-5, RNA in situ) PMID:19504456
- parn: (Larval:Day 4, RNA in situ) PMID:37340076; (Larval:Day 5, RNA in situ) PMID:37340076; 2 more
- eve1: (Pharyngula:Prim-5, RNA in situ) PMID:9007230
- six1b: (Segmentation:26+ somites, RNA in situ) PMID:18789916
- c3a.2: (Adult, RT-PCR) PMID:24926798
- sox10: (Pharyngula:Prim-5, RNA in situ) PMID:15689370
- inpp5kb: (Hatching:Long-pec, RT-PCR) PMID:37184573; (Larval:Protruding-mouth, RT-PCR) PMID:37184573; 4 more
- hoxb13a: (Larval:Day 4, RNA in situ) PMID:38241378; (Hatching:Long-pec, RNA in situ) PMID:38241378; 2 more
- cxcl12a: (Hatching:Long-pec, RNA in situ) PMID:20592249
- gcm2: (Larval:Protruding-mouth, RNA in situ) PMID:15327784; (Pharyngula:Prim-25, RNA in situ) PMID:15327784; 2 more
- zgc:111983: (Larval:Protruding-mouth, RNA in situ) PMID:20181659
- hoxa13a: (Pharyngula:Prim-25, RNA in situ) PMID:19222565; (Pharyngula:Prim-5, RNA in situ) PMID:19222565; 4 more
- hoxc12b: (Pharyngula:Prim-25, RNA in situ) PMID:17851529
- c1qa: (Adult, RT-PCR) PMID:29167450
- prdx1: (Larval:Protruding-mouth, RNA in situ) PMID:20181659
- homer1b: (Pharyngula:Prim-5, RNA in situ) PMID:23936160
- pax3a: (Pharyngula:Prim-5, RNA in situ) PMID:18417109
- hmbsb: (Larval:Protruding-mouth, RNA in situ) PMID:19254693
- mapk12a: (Pharyngula:Prim-5, RNA in situ) PMID:16774848
- popdc1: (Pharyngula:Prim-15, RNA in situ) PMID:26642364
- krit1 (KRIT1 ankyrin repeat containing): (Pharyngula:Prim-5, RNA in situ) PMID:18469344
- stab1: (Hatching:Long-pec, RNA in situ) PMID:29320626
- vegfc: (Pharyngula:Prim-25, RNA in situ) PMID:19287381; (Pharyngula:Prim-5, RNA in situ) PMID:19287381; 1 more
- lyn (LYN proto-oncogene, Src family tyrosine kinase): (Larval:Protruding-mouth, RNA in situ) PMID:22101434
- ptmaa (prothymosin alpha a): (Hatching:Long-pec, RNA in situ) PMID:18351673
- c3a.4: (Adult, RT-PCR) PMID:24926798
- ago1: (Pharyngula:Prim-5, RNA in situ) PMID:20448148
- qars1: (Pharyngula:Prim-5, RNA in situ) PMID:34872004
- hmga2: (Pharyngula:Prim-5, RNA in situ) PMID:34547256
- tbx16l: (Pharyngula:Prim-15, RNA in situ) PMID:17208216
- c3a.1: (Adult, RT-PCR) PMID:24926798
- nkx1-2a: (Pharyngula:Prim-5, RT-PCR) PMID:40482694
- ywhaz: (Pharyngula:Prim-5, RNA in situ) PMID:17127101
- smc3: (Pharyngula:Prim-5, RNA in situ) PMID:17081288
- thoc1: (Pharyngula:Prim-5, RNA in situ) PMID:32848183
- actn3a: (Larval:Day 4, RNA in situ) PMID:19842183
- and3: (Larval:Day 5, RT-PCR) PMID:41885168
- and1: (Larval:Day 5, RT-PCR) PMID:41885168
- inpp5ka (inositol polyphosphate-5-phosphatase Ka): (Hatching:Long-pec, RT-PCR) PMID:37184573; (Larval:Day 4, RT-PCR) PMID:37184573; 5 more
- iars1: (Pharyngula:Prim-5, RNA in situ) PMID:34872004
- ddx3xa: (Pharyngula:Prim-25, RNA in situ) PMID:41393511; (Pharyngula:Prim-5, RNA in situ) PMID:41393511; 1 more
- sgpl1 (sphingosine-1-phosphate lyase 1): (Adult, RT-PCR) PMID:23229546
- ccbe1: (Pharyngula:Prim-5, RNA in situ) PMID:19287381; (Pharyngula:Prim-25, RNA in situ) PMID:19287381
- larp6a: (Hatching:Long-pec, RNA in situ) PMID:32054660; (Pharyngula:Prim-15, RNA in situ) PMID:32054660; 1 more
- aldh1a2: (Pharyngula:Prim-5, RNA in situ) PMID:17098734
- efhc2: (Pharyngula:Prim-25, RNA in situ) PMID:30349665; (Hatching:Long-pec, RNA in situ) PMID:30349665
- nars1: (Pharyngula:Prim-5, RNA in situ) PMID:34872004
- greb1: (Pharyngula:Prim-5, RNA in situ) PMID:28606834
- crabp1a: (Pharyngula:Prim-25, RNA in situ) PMID:16008556
- agrn: (Pharyngula:Prim-5, RNA in situ) PMID:17110391
- fgfr1a: (Pharyngula:Prim-5, RNA in situ) PMID:19733072
- urp2 (urotensin II-related peptide): (Adult, RT-PCR) PMID:36862758
- mmp9: (Larval:Protruding-mouth, RNA in situ) PMID:20181659
- dct: (Pharyngula:Prim-5, RNA in situ) PMID:20460180
- fmnl2a: (Pharyngula:Prim-5, RNA in situ) PMID:23072729
- stab2 (stabilin 2): (Hatching:Long-pec, RNA in situ) PMID:29320626; (Pharyngula:Prim-15, RNA in situ) PMID:29320626; 1 more
- col2a1b: (Larval:Day 5, RT-PCR) PMID:41885168
- mdm4: (Larval:Protruding-mouth, RT-PCR) PMID:30482793
- angpt1: (Pharyngula:Prim-5, RNA in situ) PMID:11500985
- mylk5: (Hatching:Long-pec, RT-PCR) PMID:33476374; (Pharyngula:Prim-25, RT-PCR) PMID:33476374
- esama: (Pharyngula:Prim-5, RNA in situ) PMID:19504456
- dnmt1: (Pharyngula:Prim-5, RNA in situ) PMID:32848183
- casp8: (Larval:Protruding-mouth, RT-PCR) PMID:30482793
- irx3a: (Pharyngula:Prim-5, RT-PCR) PMID:40482694
- fkrp (fukutin related protein): (Pharyngula:Prim-15, RNA in situ) PMID:18632251
- hoxa13b: (Pharyngula:Prim-25, RNA in situ) PMID:19222565; (Pharyngula:Prim-15, RNA in situ) PMID:19222565; 7 more
- dok7b: (Pharyngula:Prim-5, RNA in situ) PMID:20147321
- mir2188: (Hatching:Long-pec, RNA in situ) PMID:22761789; (Pharyngula:Prim-5, RNA in situ) PMID:22761789
- timp2a: (Pharyngula:Prim-5, RNA in situ) PMID:24098510
- pax7b: (Pharyngula:Prim-5, RNA in situ) PMID:18417109
- csf1ra: (Larval:Day 5, RNA in situ) PMID:18248170; (Pharyngula:Prim-5, RNA in situ) PMID:20460180; 1 more
- si:dkey-247k7.2: (Larval:Protruding-mouth, RNA in situ) PMID:20181659
- dmrt2a: (Pharyngula:Prim-25, RNA in situ) PMID:18358846
- smn1 (survival of motor neuron 1, telomeric): (Larval:Day 4, RNA in situ) PMID:29872546
- apcdd1l: (Pharyngula:Prim-15, RNA in situ) PMID:32320685; (Pharyngula:Prim-5, RNA in situ) PMID:32320685
- mmd: (Hatching:Long-pec, RNA in situ) PMID:22814753
- ccng1: (Larval:Protruding-mouth, RT-PCR) PMID:30482793
- brd4: (Pharyngula:Prim-5, RNA in situ) PMID:18498094
- pak4: (Pharyngula:Prim-5, RNA in situ) PMID:23032194
- pnp4a (purine nucleoside phosphorylase 4a): (Hatching:Long-pec, RNA in situ) PMID:23724125; (Pharyngula:Prim-5, RNA in situ) PMID:20460180
- wdr35: (Pharyngula:Prim-25, RT-PCR) PMID:33476374; (Hatching:Long-pec, RT-PCR) PMID:33476374
- tbxta: (Pharyngula:Prim-15, RNA in situ) PMID:16797628; (Pharyngula:Prim-15, RNA in situ) PMID:9007234; 1 more
- pcsk5a: (Adult, RT-PCR) PMID:24178295
- sox2 (SRY-box transcription factor 2): (Pharyngula:Prim-5, RT-PCR) PMID:40482694
- cobl: (Larval:Protruding-mouth, RNA in situ) PMID:23203810
- ca8: (Adult, RT-PCR) PMID:23087022
- hs3st3b1b: (Pharyngula:Prim-25, RNA in situ) PMID:17075882; (Pharyngula:High-pec, RNA in situ) PMID:17075882; 1 more
- mapk4: (Pharyngula:Prim-5, RNA in situ) PMID:16774848
- mymk: (Pharyngula:Prim-15, RNA in situ) PMID:25078621; (Pharyngula:Prim-5, RNA in situ) PMID:25078621
- rnpc3: (Larval:Day 4, RNA in situ) PMID:29872546
- smc6: (Pharyngula:Prim-25, RT-PCR) PMID:33476374; (Hatching:Long-pec, RT-PCR) PMID:33476374
- furina: (Adult, RT-PCR) PMID:24178295
- c1qb: (Adult, RT-PCR) PMID:29167450
- pin1: (Hatching:Long-pec, RNA in situ) PMID:28426725; (Pharyngula:Prim-5, RNA in situ) PMID:28426725
- cep83: (Pharyngula:Prim-5, RNA in situ) PMID:23530209
- c3a.3: (Adult, RT-PCR) PMID:24926798
- mir142a: (Larval:Day 4, RNA in situ) PMID:24165894
- ptch2: (Pharyngula:Prim-5, RNA in situ) PMID:18948415
- wfikkn2b: (Hatching:Long-pec, RNA in situ) PMID:22937083
- pcsk2: (Adult, RT-PCR) PMID:24178295
- hmgn1b: (Hatching:Long-pec, RNA in situ) PMID:28455512
- elf3 (E74 like ETS transcription factor 3): (Larval:Protruding-mouth, RNA in situ) PMID:20181659
- pcsk7 (proprotein convertase subtilisin/kexin type 7): (Adult, RT-PCR) PMID:24178295
- dlx3b: (Pharyngula:Prim-5, RNA in situ) PMID:17727832
- rgmd: (Pharyngula:Prim-5, RNA in situ) PMID:37891482
- ywhabb: (Pharyngula:Prim-5, RNA in situ) PMID:17127101
- dmxl2: (Pharyngula:Prim-5, RNA in situ) PMID:24802872
- sptan1: (Pharyngula:Prim-25, immunohistochemistry) PMID:17331725
- c3b.2: (Adult, RT-PCR) PMID:24926798
- lypc: (Hatching:Long-pec, RNA in situ) PMID:26278158
- snai1a: (Pharyngula:Prim-5, RNA in situ) PMID:8306877
- ifitm1: (Pharyngula:Prim-5, RNA in situ) PMID:25613417
- cdc7: (Pharyngula:Prim-25, RT-PCR) PMID:33476374; (Hatching:Long-pec, RT-PCR) PMID:33476374
- c3a.6: (Adult, RT-PCR) PMID:24926798
- baxa: (Larval:Protruding-mouth, RT-PCR) PMID:30482793
- galnt18a: (Pharyngula:Prim-5, RNA in situ) PMID:25026003
- gemin5: (Larval:Day 4, RNA in situ) PMID:29872546
- fmnl2b: (Pharyngula:Prim-5, RNA in situ) PMID:23072729
- mir23a-1: (Pharyngula:Prim-15, RNA in situ) PMID:21778427
- med25: (Pharyngula:Prim-5, RNA in situ) PMID:21427722; (Hatching:Long-pec, RNA in situ) PMID:21427722
- myh9a: (Pharyngula:Prim-5, RNA in situ) PMID:25446029
- large2: (Pharyngula:Prim-15, RNA in situ) PMID:18632251
- myf5: (Segmentation:26+ somites, RNA in situ) PMID:11456450
- mir206-1: (Larval:Day 4, RNA in situ) PMID:17676975; (Hatching:Long-pec, RNA in situ) PMID:17676975; 2 more
- brd8b: (Larval:Protruding-mouth, RNA in situ) PMID:20181659
- col15a1b: (Pharyngula:Prim-15, RNA in situ) PMID:20549708; (Pharyngula:Prim-5, RNA in situ) PMID:20549708
- barx1: (Pharyngula:Prim-15, RNA in situ) PMID:18590717; (Pharyngula:Prim-5, RNA in situ) PMID:18590717
- mt2: (Segmentation:26+ somites, RNA in situ) PMID:15276328; (Pharyngula:Prim-5, RNA in situ) PMID:15276328
- gars1: (Pharyngula:Prim-5, RNA in situ) PMID:34872004
- aox5: (Pharyngula:Prim-5, RNA in situ) PMID:20460180
- cep290: (Pharyngula:Prim-5, RNA in situ) PMID:16682973
- slc4a1a: (Larval:Protruding-mouth, RNA in situ) PMID:21330472; (Larval:Day 5, RNA in situ) PMID:21330472
- ucn1: (Pharyngula:High-pec, RT-PCR) PMID:19366623; (Hatching:Pec-fin, RT-PCR) PMID:19366623; 9 more
- fzd9b (frizzled class receptor 9b): (Pharyngula:Prim-15, RNA in situ) PMID:23349976
- myog: (Pharyngula:Prim-5, RNA in situ) PMID:18789916
- crip2: (Pharyngula:Prim-5, RNA in situ) PMID:24823359
- crhb: (Larval:Day 5, RT-PCR) PMID:19366623; (Pharyngula:Prim-5, RT-PCR) PMID:19366623; 9 more
- csf3r: (Pharyngula:Prim-25, RNA in situ) PMID:24165894
- rad21a: (Pharyngula:Prim-5, RNA in situ) PMID:17567667
- enox1: (Larval:Protruding-mouth, immunohistochemistry) PMID:24247717
- fmnl1a: (Pharyngula:Prim-5, RNA in situ) PMID:23072729
- zranb2 (zinc finger, RAN-binding domain containing 2): (Adult, RT-PCR) PMID:26740623
- mespab: (Segmentation:26+ somites, RNA in situ) PMID:22562204
- hoxc13a: (Pharyngula:Prim-5, RNA in situ) PMID:38241378; (Hatching:Long-pec, RNA in situ) PMID:38241378; 2 more
- wfikkn2a: (Hatching:Long-pec, RNA in situ) PMID:22937083
- cdc25b: (Pharyngula:Prim-5, immunohistochemistry) PMID:22986406
- ankrd1b: (Hatching:Long-pec, RNA in situ) PMID:30252882
- ywhaba: (Pharyngula:Prim-5, RNA in situ) PMID:17127101
- bap1: (Pharyngula:Prim-5, RNA in situ) PMID:32848183
- ywhae1: (Pharyngula:Prim-5, RNA in situ) PMID:17127101
- runx1: (Pharyngula:Prim-25, RNA in situ) PMID:24165894
- pcsk1: (Adult, RT-PCR) PMID:24178295
- brd2a: (Pharyngula:Prim-5, RNA in situ) PMID:18402692
- mmp13a.1: (Larval:Protruding-mouth, RNA in situ) PMID:20181659
- mmp25b: (Pharyngula:Prim-25, RNA in situ) PMID:25074687; (Hatching:Long-pec, RNA in situ) PMID:25074687; 1 more
- mdm2: (Larval:Protruding-mouth, RT-PCR) PMID:30482793
- lcp1: (Pharyngula:Prim-5, RNA in situ) PMID:22132109; (Larval:Protruding-mouth, RNA in situ) PMID:19168679; 6 more
- tcf15: (Pharyngula:Prim-5, RNA in situ) PMID:35820658
- ywhabl: (Pharyngula:Prim-5, RNA in situ) PMID:17127101
- cyp26a1: (Pharyngula:Prim-5, RNA in situ) PMID:17253779; (Pharyngula:Prim-15, RNA in situ) PMID:17253779; 1 more
- mapk15: (Pharyngula:Prim-5, RNA in situ) PMID:16774848
- col2a1a: (Larval:Day 5, RT-PCR) PMID:41885168
- ptch1: (Pharyngula:Prim-5, RNA in situ) PMID:24131633
- myb: (Larval:Day 5, RNA in situ) PMID:26138676; (Larval:Protruding-mouth, RNA in situ) PMID:26138676; 13 more
- atp11c: (Pharyngula:Prim-5, RNA in situ) PMID:32344036; (Hatching:Long-pec, RNA in situ) PMID:32344036
- vap: (Segmentation:26+ somites, RNA in situ) PMID:22510405
- xrcc6: (Pharyngula:Prim-5, RNA in situ) PMID:17630212
- crabp2b: (Pharyngula:Prim-5, RNA in situ) PMID:22619388
- cep44: (Pharyngula:Prim-25, RT-PCR) PMID:33476374; (Hatching:Long-pec, RT-PCR) PMID:33476374
- kdrl: (Hatching:Long-pec, RNA in situ) PMID:18305039; (Pharyngula:Prim-5, RNA in situ) PMID:18305039; 1 more
- abraxas1: (Hatching:Long-pec, RT-PCR) PMID:33476374; (Pharyngula:Prim-25, RT-PCR) PMID:33476374
- and4: (Larval:Day 5, RT-PCR) PMID:41885168
- csrnp1b: (Segmentation:26+ somites, RNA in situ) PMID:19544579
- slc20a1b: (Pharyngula:Prim-5, RNA in situ) PMID:32850778
- col12a1a: (Hatching:Long-pec, immunohistochemistry) PMID:18983916; (Larval:Protruding-mouth, immunohistochemistry) PMID:18983916
- actn3b: (Larval:Day 4, RNA in situ) PMID:19842183
- atm: (Segmentation:26+ somites, RNA in situ) PMID:15743681; (Pharyngula:High-pec, RNA in situ) PMID:15743681
- prdm1a: (Pharyngula:Prim-5, RNA in situ) PMID:17727832; (Segmentation:26+ somites, RNA in situ) PMID:18231586
- sacs: (Pharyngula:Prim-5, RNA in situ) PMID:23280630
- slc22a5: (Pharyngula:Prim-5, RNA in situ) PMID:19656490
- sgpp1b: (Adult, RT-PCR) PMID:23229546
- c3a.5: (Adult, RT-PCR) PMID:24926798
- alcama: (Hatching:Long-pec, RNA in situ) PMID:19107846
- nsmce1: (Hatching:Long-pec, RT-PCR) PMID:33476374; (Pharyngula:Prim-25, RT-PCR) PMID:33476374
- and2: (Larval:Day 5, RT-PCR) PMID:41885168
- pcsk5b (proprotein convertase subtilisin/kexin type 5b): (Adult, RT-PCR) PMID:24178295
- apoeb: (Larval:Days 7-13, RNA in situ) PMID:10090147; (Larval:Protruding-mouth, RNA in situ) PMID:20181659
- hsp90aa1.1: (Pharyngula:Prim-5, RNA in situ) PMID:18033674
- eprs1: (Pharyngula:Prim-5, RNA in situ) PMID:34872004
- hif1ab: (Larval:Days 7-13, immunohistochemistry) PMID:20571107
- atp11a: (Hatching:Long-pec, RNA in situ) PMID:32344036
- terf1: (Adult, RT-PCR) PMID:28437249
- wars1: (Pharyngula:Prim-5, RNA in situ) PMID:34872004
- spegb: (Hatching:Long-pec, RT-PCR) PMID:35293586; (Larval:Days 7-13, RT-PCR) PMID:35293586
- cpa6: (Pharyngula:Prim-5, RNA in situ) PMID:20885977
- urp1: (Adult, RT-PCR) PMID:36862758
- tp53: (Larval:Protruding-mouth, western) PMID:30482793; (Larval:Protruding-mouth, RT-PCR) PMID:30482793
- si:ch211-265g21.1: (Hatching:Long-pec, RNA in situ) PMID:28455512
- dtl: (Pharyngula:Prim-25, RT-PCR) PMID:33476374; (Hatching:Long-pec, RT-PCR) PMID:33476374
- mrc1a (mannose receptor, C type 1a): (Hatching:Long-pec, RNA in situ) PMID:29320626; (Segmentation:26+ somites, RNA in situ) PMID:19504456
- chata: (Larval:Protruding-mouth, immunohistochemistry) PMID:18684905; (Larval:Day 4, immunohistochemistry) PMID:18684905
- csnk1da: (Pharyngula:Prim-5, RNA in situ) PMID:18064361
- pacsin1b: (Larval:Protruding-mouth, RNA in situ) PMID:23203810
- hspg2: (Pharyngula:Prim-5, immunohistochemistry) PMID:18426981
- plxna3: (Pharyngula:Prim-5, RNA in situ) PMID:17475806
- fosab: (Hatching:Long-pec, RNA in situ) PMID:36077499
- scube1: (Pharyngula:Prim-5, RNA in situ) PMID:22609552
- pcsk9: (Adult, RT-PCR) PMID:24178295
- zfp36l2: (Pharyngula:Prim-5, RNA in situ) PMID:38321215
- alcamb: (Hatching:Long-pec, RNA in situ) PMID:19107846
- frmd8: (Pharyngula:Prim-25, RNA in situ) PMID:19572019
- tfec: (Pharyngula:Prim-25, RNA in situ) PMID:33439865; (Pharyngula:Prim-5, RNA in situ) PMID:33439865; 2 more
- she: (Pharyngula:Prim-5, RNA in situ) PMID:19504456
- bmp2b: (Pharyngula:Prim-5, RNA in situ) PMID:17727832
- fosb (FosB proto-oncogene, AP-1 transcription factor subunit): (Hatching:Long-pec, RNA in situ) PMID:36077499
- zgc:113210: (Pharyngula:Prim-5, RNA in situ) PMID:19693699
- hhip: (Pharyngula:Prim-5, RNA in situ) PMID:16121254
- pax7a: (Pharyngula:Prim-5, RNA in situ) PMID:18417109
- smoc2 (SPARC related modular calcium binding 2): (Hatching:Long-pec, RNA in situ) PMID:23559552; (Pharyngula:Prim-5, RNA in situ) PMID:23559552
- gata1a: (Larval:Day 5, RNA in situ) PMID:26138676
- dars1: (Pharyngula:Prim-5, RNA in situ) PMID:34872004
- fmnl1b: (Pharyngula:Prim-5, RNA in situ) PMID:23072729
- cdx4: (Pharyngula:Prim-5, RT-PCR) PMID:40482694
- tafazzin: (Pharyngula:Prim-5, RNA in situ) PMID:16794186
- hbae1.1: (Larval:Day 4, RNA in situ) PMID:26624285; (Larval:Day 4, RNA in situ) PMID:19168679; 6 more
- terf2ip: (Adult, RT-PCR) PMID:28437249
- arhgef19: (Pharyngula:Prim-5, RNA in situ) PMID:29242584
- pknox1.1: (Hatching:Long-pec, RNA in situ) PMID:14711874; (Pharyngula:Prim-5, RNA in situ) PMID:14711874
- itga6a: (Pharyngula:Prim-5, RNA in situ) PMID:23109907
- myod1: (Pharyngula:Prim-5, RNA in situ) PMID:8565839
- mitfa: (Pharyngula:Prim-5, RNA in situ) PMID:20460180
- hes3: (Pharyngula:Prim-5, RNA in situ) PMID:36696714
- rarga: (Hatching:Long-pec, RNA in situ) PMID:16455309
- reep1: (Larval:Day 4, RNA in situ) PMID:36834939; (Hatching:Long-pec, RNA in situ) PMID:36834939; 2 more
- c3b.1: (Adult, RT-PCR) PMID:24926798
- mmd2a: (Hatching:Long-pec, RNA in situ) PMID:22814753
- actc2: (Pharyngula:Prim-25, RNA in situ) PMID:29913180
- twist1a: (Pharyngula:Prim-15, RNA in situ) PMID:17929053; (Pharyngula:Prim-5, RNA in situ) PMID:19565261
- lamb2: (Pharyngula:Prim-5, RNA in situ) PMID:19736328
- yrk: (Pharyngula:Prim-5, RNA in situ) PMID:19504456
- lyz: (Pharyngula:Prim-5, RNA in situ) PMID:15327784; (Larval:Protruding-mouth, RNA in situ) PMID:26138676; 1 more
- hltf: (Hatching:Long-pec, RT-PCR) PMID:33476374; (Pharyngula:Prim-25, RT-PCR) PMID:33476374
- notum1b: (Pharyngula:Prim-5, RT-PCR) PMID:40482694
- sqstm1: (Larval:Protruding-mouth, RNA in situ) PMID:20181659
- jag2b: (Pharyngula:Prim-5, RNA in situ) PMID:35388409
- rptor: (Pharyngula:Prim-5, RNA in situ) PMID:23972986
- acta1b: (Pharyngula:Prim-25, RNA in situ) PMID:29913180
- hoxc13b: (Hatching:Long-pec, RNA in situ) PMID:38241378; (Hatching:Long-pec, RNA in situ) PMID:19855023; 7 more
- spega: (Hatching:Long-pec, RT-PCR) PMID:35293586; (Larval:Days 7-13, RT-PCR) PMID:35293586
- s1pr1: (Hatching:Long-pec, RNA in situ) PMID:23229546
- bmp4: (Pharyngula:Prim-5, RNA in situ) PMID:17727832
- ryk: (Pharyngula:Prim-15, RNA in situ) PMID:20660632

Structure: post-vent region
Organism subdivision which is the part of the body posterior to the vent which includes the anal and caudal fins.
Identifier: ZFA:0001117
Parent terms: is a anatomical entity; is a organism subdivision
Child terms with annotated genes: caudal peduncle (1); caudal fin (308); anal fin (22); post-vent vasculature (157)
